adenylate cyclase activator activity
Macaca mulatta, Gene Ontology annotations

Binds to and increases the activity of adenylate cyclase.

Identifier: GO:0010856
Parent terms: is a cyclase activator activity; is a adenylate cyclase regulator activity
Aspect: molecular function
Evidence codes: IEA electronic annotation

Genes annotated directly: enables, IEA (4):
CALM1 CALM2 CALM3 RAF1
